Organism: Saccharomyces cerevisiae S288C
Source: Gene Ontology annotations
Aspect: biological process
Evidence codes: IGI genetic interaction

Genes annotated directly (1):
- ARF1 (Arf family GTPase ARF1): acts upstream of or within, IGI with ARF2 PMID:37400497

Further genes annotated to more specific terms (12):
PIP2, PKP2, CYC8, FRM2, MGA2, RSP5, OAF1, PKP1, CSR1, TUP1, ADR1, SPT23

GO term: regulation of fatty acid metabolic process
Any process that modulates the frequency, rate or extent of the chemical reactions and pathways involving fatty acids.
Identifier: GO:0019217
Synonyms: regulation of fatty acid metabolism
Parent terms: is a regulation of ketone metabolic process; is a regulation of lipid metabolic process; is a regulation of small molecule metabolic process
Regulates: regulates fatty acid metabolic process
Child terms with annotated genes: regulation of fatty acid biosynthetic process (6); negative regulation of fatty acid metabolic process (2); positive regulation of fatty acid metabolic process (6); regulation of fatty acid oxidation (3); regulation of acyl-CoA biosynthetic process (2)
